negative regulation of p38MAPK cascade
Caenorhabditis elegans, Gene Ontology annotations

Any process that stops, prevents or reduces the frequency, rate or extent of p38MAPK cascade.

Identifier: GO:1903753
Synonyms: down regulation of p38 cascade; down regulation of p38 MAPK cascade; down regulation of p38MAPK cascade; down-regulation of p38 cascade; down-regulation of p38 MAPK cascade; down-regulation of p38MAPK cascade
Parent terms: is a negative regulation of MAPK cascade; is a regulation of p38MAPK cascade
Regulates: negatively regulates p38MAPK cascade
Aspect: biological process
Evidence codes: IMP mutant phenotype

Genes annotated directly (2):
- vhp-1 (Tyrosine-protein phosphatase vhp-1;protein-tyrosine-phosphatase): involved in, IMP (has input pmk-3) PMID:21670305; IMP (has input pmk-1) PMID:34407394
- rpm-1 (E3 ubiquitin-protein ligase rpm-1): involved in, IMP (has input pmk-3) PMID:21670305
